chitin biosynthetic process
Candida albicans SC5314, Gene Ontology annotations

The chemical reactions and pathways resulting in the formation of chitin, a linear polysaccharide consisting of beta-(1->4)-linked N-acetyl-D-glucosamine residues.

Identifier: GO:0006031
Synonyms: beta-1,4-linked N-acetylglucosamine biosynthesis; beta-1,4-linked N-acetylglucosamine biosynthetic process; chitin anabolism; chitin biosynthesis; chitin formation; chitin synthesis
Parent terms: is a aminoglycan biosynthetic process; is a chitin metabolic process; is a glucosamine-containing compound biosynthetic process
Aspect: biological process
Evidence codes: IBA biological aspect of ancestor; IDA direct assay; IEA electronic annotation; IGI genetic interaction; IMP mutant phenotype; ISS sequence or structural similarity

Genes annotated directly (10):
- AGM1 (phosphoacetylglucosamine mutase): involved in, IBA
- TPK1 (cAMP-dependent protein kinase catalytic subunit TPK1): acts upstream of or within, IEA
- CHS7 (Chs7p): acts upstream of or within, IMP PMID:16079341 | involved in, IBA
- HXK1 (hexokinase 1): acts upstream of or within, IDA PMID:39925016
- GFA1 (glutamine--fructose-6-phosphate transaminase (isomerizing)): acts upstream of or within, IGI with SGD:S000001587 PMID:8636033; IMP PMID:15158264
- CHS3 (chitin synthase): acts upstream of or within, IMP PMID:17971081; IMP PMID:7479842; IMP PMID:9493376; IMP PMID:8636047; 1 more | involved in, IBA
- CHS8 (Chs8p): acts upstream of or within, IMP PMID:17971081 | involved in, IBA
- CHS2 (chitin synthase I): acts upstream of or within, IMP PMID:17971081; IMP PMID:9493376 | involved in, IBA
- CHS4 (Chs4p): acts upstream of or within, IGI with SGD:S000000157 PMID:10439400; IMP PMID:10439400 | involved in, IBA
- CHS1 (chitin synthase): acts upstream of or within, IMP PMID:11251855; IMP PMID:17971081; IGI with CGD:CAL0006466, CGD:CAL0004026 PMID:8636047 | involved in, IBA
